Organism: Homo sapiens
Source: Enrichr library Rare Diseases GeneRIF Gene Lists
Set type: genes associated with a disease
Resource: https://www.ncbi.nlm.nih.gov/gene/about-generif

Genes (33):
ADRA2A ADRB1 ADRB2 ATM BSX CDK7 COMT ETS1 F2 F5 FLI1 IL7 IL7R JAK3 JBS KIRREL3 MAP1B MYH10 MYO16 NBN NRGN NTM OPCML PDCD6 RUNX1
SDHD SF3B1 SLC19A3 SLC35A3 SMCHD1 TBX6 TBXT TNNT2

Gene list: Jacobsen syndrome
